Organism: Sus scrofa
Source: Gene Ontology annotations
Aspect: molecular function
Evidence codes: IBA biological aspect of ancestor; IEA electronic annotation

Genes annotated directly (3):
- TCF3 (transcription factor 3): enables, IEA
- RXRA (retinoid X receptor alpha): contributes to, IEA
- VDR (vitamin D receptor): contributes to, IBA; IEA

GO term: vitamin D response element binding
Binding to a vitamin D response element (VDRE), a short sequence with dyad symmetry found in the promoters of some of the cellular immediate-early genes, regulated by serum.
Identifier: GO:0070644
Synonyms: VDRE binding
Parent terms: is a RNA polymerase II cis-regulatory region sequence-specific DNA binding
